Organism: Drosophila melanogaster
Source: TFLink, small- and large-scale evidence

Targets (2):
- HmgZ (HMG protein Z)
- CG9399 (uncharacterized protein)

Transcription factor: net
